Organism: Mus musculus
Source: Enrichr library Allen Brain Atlas
Set type: genes expressed above or below the brain average in a brain structure
Resource: http://www.brain-map.org/

Up-regulated or higher (301):
Kbtbd12, Fbxl12, Zmiz1, Sytl2, Cer1, Agxt2, Helb, Zfp385a, Rictor, Fosb, Myl4, Ildr1, Kcnh5, Scamp5, Il18r1, Bicra, Cxadr, Atrx, Pcdha12, Dlgap4, Gjd3, Tmem33, Col6a1, Vps13a, Neurog1,
Fhip1b, Snx14, Raver1, Fgd3, Krt80, ZNF358, Kcnn3, Ppme1, Or2ag1, Kdm1a, Dhh, Rab3d, Adam15, Ppm1l, Wdr86, Smyd5, Ap4s1, Cyb561, Pdgfb, Gadd45b, Togaram1, Ccn1, Slc27a5, Zfp93, Igsf21,
Hmgcr, Pcsk1, Rhobtb2, Chrnb1, Pcdha9, Insm2, Rock1, Slc46a1, Bmf, Pias2, Fadd, LOC100129924, S100a4, Wipf2, Dennd5b, Satb2, Smpd1, Ephb6, TAS2R13, Zswim5, Bpifb2, Fbxw5, Nfix, Opn1sw, Ssbp3,
Mta2, Dpf1, Klhl8, Madd, Phf21b, Itgav, Tatdn2, Raph1, Klc1, Rab11fip4, Arfgef1, Impdh1, Ppp2r2c, Vgll4, Ca5b, Adgra1, Chrm3, Cyfip2, Cd163, Zfp74, Gsc2, Marchf8, Upk2, Rab3gap2, Atp2a2,
Trim39, Sdhaf2, Bhlhe40, Cnot3, Mical3, Sack1f, Mical2, Gli3, Cdh12, Arhgap32, Jsrp1, Aqp2, Chn1, Tsks, Adnp2, Klf9, Sft2d1, Arfip2, Gipc1, Dusp3, Ednra, Gnl1, Tbr1, Hacd2, Pdlim1,
Eid1, Stx1b, Psd3, Junb, Dkk3, Lilra5, Mib2, Hs3st2, Cdkn1a, Arl16, TAS2R40, Atp6ap2, Oxct1, Rpp25, Zfpm2, Igsf9b, Cap1, Lpcat4, Ptprs, Setd1a, Cntn3, Puf60, Kbtbd11, Sdk2, Doc2a,
Sf3a3, Pim3, Pkn1, Slc14a2, Klc3, Atp8b2, Cenpb, Glp2r, Dtx3, Scg3, Rgs7, Meis3, Ube4a, Fam180a, Sh2b2, Has2, Fgf6, Pak5, Gusb, Psmf1, Srp68, Usp30, Col5a1, Rfx1, Rap1gds1,
Osbpl10, Herc4, ZNF606, Hdlbp, Cacnb4, Gys2, Flad1, Grk3, Prss27, Dnajc6, Terb1, Snw1, Adam7, Tppp, Hsf2bp, Nudt4, Mef2d, Maf1, C2ORF70, Tspan14, Ift172, Sirt6, Osbpl3, Mto1, Ngrn,
Ulk3, Bend5, Pld4, Satb1, Ywhab, Tsen2, Rab5b, Rnf24, Cd34, Acbd6, Faf2, Psmc2, Vps13b, Myo5a, Slc4a10, Ier5, Abraxas1, Fndc4, Zmynd8, Rdm1, Nherf4, Grp, Stac2, Per1, Lratd2,
Tanc2, Slc7a6, Gale, Pamr1, Midn, Slc8a1, Arpc4, Ticam2, Tor1aip2, Trib1, Mapk10, Rundc1, Dync2i1, Actr1a, Gadd45a, Snrpa1, Gpi1, Scarf1, Ndst1, Rell1, Klf2, Bach1, Pqbp1, Tlcd3b, Nup160,
Apbb1, Ppid, Chmp4c, Cyb5rl, Sharpin, Fgf1, Rxfp1, Nop53, Capn13, Rac2, Tg, Fam72a, Hrh1, St6galnac2, Ube2c, Fbln2, Ccdc90b, Ttbk1, Fgf5, Nr4a3, Arhgap25, Sox17, Tbc1d22b, Atp1a1, Ntm,
Zranb3, Psmc3ip, Srd5a2, Gpd2, Snrnp25, Prkcb, Acot9, Man2c1, Cdipt, Plp2, Mybl1, Tbc1d24, Grm3, Syngr1, Slc1a2, Antxr2, KIAA1462, Herpud1, Trpv1, Bsn, Tle4, Hes5, Fnbp4, Ptpn23, Gnl2,
Prap1

Down-regulated or lower (300):
Aaas, Abcd4, Abcg2, Abhd5, Accs, Ace, Acmsd, Adam28, Adamts12, Adi1, Agr2, Agrn, Aif1l, Aimp2, Akr1b10, Alkbh3, Amdhd2, Ankfn1, Ankrd2, Aox1, Ap3s2, Apool, Arhgap24, Arhgap42, Arhgef16,
Art4, Asb2, Asf1b, Aspm, Atp2c2, Auh, Aurkb, Avpr2, Axin1, B3galt5, Bbox1, Bcl2l10, Bcs1l, C12ORF56, C14ORF39, C16ORF54, C17ORF74, C1ORF228, C1ORF85, C2ORF61, C4ORF33, C8ORF37, C9ORF64, Cachd1, Calr3,
Camsap1, Capza1, Catsper3, Ccdc78, Ccdc85a, Ccl11, Ccnj, Ccrl2, Cd200r1, Cd209a, Cd300lg, Cd74, Cd96, Cdh23, Cenpn, Chpt1, Cnot6, Col11a1, Col4a6, Colec12, Coq8b, Cox18, CSHL1, Ctxn2, Cul7,
Cxcl10, Cxcl13, Cpn1, CYP3A5, D2hgdh, Dck, Dhrs7, Dlk1, Dnaja4, Dnali1, Dpy19l2, Dus4l, DUSP13, Ears2, Eddm3b, Edem1, Egln2, En1, Entpd2, Entpd3, Entpd5, Ephx1, Ercc6l, Ercc8, Eri1,
Etaa1, Fgd6, Fgl1, Fkbp14, Foxa1, Gal, Galc, Galnt1, Gch1, Gfi1b, Glb1l3, Glo1, Glp1r, Gmps, Gpr62, Gpr82, Grhl2, Grm6, Gtf3c2, Gtf3c5, Haus8, Hmga1, Hmox1, Homer3, Hpse2,
Hsf2, Idh2, Ifit1, Ifrd2, Ift52, Impg1, Insl5, Itih5, Katna1, Kcne4, Kcng2, Kcnk7, Kctd9, Kdm5d, Krtcap2, Lamb2, Lgals8, Lilrb4a, LOC730159, Lrch1, Lrrc27, Lrrc63, Ltc4s, Ly6g5b, Ly6g6c,
Gckr, Marchf3, Mast4, Med8, Mep1b, Mfsd6l, Mia2, Mip, Mkrn1, Mlana, Mmp11, Mmp9, Mogat2, Morc4, Mrm2, Mrps23, Mycbpap, Mylk, Myom2, Ndufaf1, Ndufaf2, Nhs, Nmb, Nmu, Npbwr1,
Nudt1, Olfml1, Or4m1, Or51i2, Osm, P2ry10, Pabpc4, Palb2, Pag1, Parva, Pcgf1, Pdik1l, Peli2, Pepd, Pigf, Phospho2, Pigv, Pik3r4, Plaat5, Plbd1, Plcb3, Plekhf2, Plin1, Plk3, Pnpla2,
Poc5, Pou2f1, Pou5f1, Ppih, Ppy, Prelid3b, Prkra, Prpf40b, Qprt, Rec8, Rfk, Rfxank, Rhbdf2, Rimkla, Rnf151, Rrad, Rsu1, S100a8, Samhd1, Scarb1, Sec31b, Selenov, Sema3d, SERPINA1, Sfxn2,
Shh, Slc16a4, Slc16a9, Slc22a15, Slc26a2, Slc2a4, Slc41a3, Slc4a2, Slc6a13, Slfnl1, Snx20, Snx22, Spag1, Spata13, Srbd1, Styxl2, Syce1, Tada2a, Taok2, Tap1, Tap2, Tapbpl, Tas2r138, Tas2r142-ps5, Tbc1d4,
Tbrg4, Polk, Tex12, Tgif2lx1, Thsd4, Tlr8, Tlr9, Tmc4, Tmem176a, Tmem186, Tmem207, Tmem38b, Tmem45a, Tmpo, Tmub1, Tnk1, Tnn, Top3b, Traf3ip2, Tram2, Trib3, Tspan4, Ttll6, Twsg1, Txndc5,
Txnrd3, Ublcp1, Ubqlnl, Ucp3, Upf2, Usp39, Vpreb3, Vwa1, Wdfy4, Wdr55, Wfdc1, Zbbx, Zbtb20, Zbtb49, Zdhhc12, Zdhhc3, Zfp263, Zfp410, Zfp423, Zfp474, Zfp518a, Zfp618, Zng1, Zswim3, Zxdc

Gene set: Retrosplenial area, lateral agranular part, layer 6b
